pyrimidine ribonucleotide salvage
Mus musculus, Gene Ontology annotations

The pathway by which pyrimidine bases or pyrimidine ribonucleosides from pyrimidine nucleotide breakdown are converted back to pyrimidine ribonucleotides. The salvage pathway is important where there is no de novo pyrimidine nucleotide biosynthesis.

Identifier: GO:0010138
Parent terms: is a pyrimidine ribonucleotide biosynthetic process; is a pyrimidine nucleotide salvage
Child terms with annotated genes: UMP salvage (6); CTP salvage (2)
Aspect: biological process
Evidence codes: IEA electronic annotation; ISO sequence orthology; ISS sequence or structural similarity

Genes annotated directly (1):
- Nme6 (NME/NM23 nucleoside diphosphate kinase 6): involved in, ISS; IEA; ISO

Further genes annotated to more specific terms (6):
Uckl1 Upp1 Upp2 Uck1 Cda Uck2
